Organism: Mus musculus
Source: Alliance of Genome Resources curated wild-type expression
Aspect: anatomical structure

Genes expressed here (7):
- Pde2a (phosphodiesterase 2A, cGMP-stimulated): (TS28, immunohistochemistry) PMID:19506089
- Axl (AXL receptor tyrosine kinase): (TS28, RNA in situ) PMID:1320243
- Phpt1 (phosphohistidine phosphatase 1): (TS28, immunohistochemistry) PMID:19396692
- Ndrg2 (N-myc downstream regulated gene 2): (TS28, immunohistochemistry) PMID:16520977
- Mki67 (antigen identified by monoclonal antibody Ki 67): (TS28, immunohistochemistry) PMID:22198434; (TS27, immunohistochemistry) PMID:22198434
- Map7 (microtubule-associated protein 7): (TS28, immunohistochemistry) PMID:9745708
- Polk (polymerase (DNA directed), kappa): (TS28, RNA in situ) PMID:12509270; (TS28, immunohistochemistry) PMID:12509270

Structure: adrenal gland zona glomerulosa
Identifier: EMAPA:35115
Parent terms: part of adrenal cortex zone
